# ral gtpase binding

Organism: Homo sapiens
Source: Harmonizome dataset GO Molecular Function Annotations 2015
Set type: molecular function

Interacting selectively and non-covalently with Ral protein, any member of the Ral subfamily of the Ras superfamily of monomeric GTPases. (Gene Ontology, GO_0017160)

Genes (13):
EXOC2 EXOC4 EXOC5 EXOC8 FLNA LSM2 MYO1C PIH1D2 PRKCH RAB34 RALBP1 RNF41 USP33

Link: http://amigo.geneontology.org/amigo/term/GO:0017160
